T3M4 PANCREAS
Homo sapiens, Enrichr library Cancer Cell Line Encyclopedia

Set type: genes highly expressed in a cancer cell line relative to other lines
Resource: https://portals.broadinstitute.org/ccle/home

Genes (132):
- RPTN (repetin)
- PRB1 (proline rich protein BstNI subfamily 1)
- SPRR3 (small proline rich protein 3)
- FLJ40288 (Putative uncharacterized protein FLJ40288)
- LOC149134
- TP53TG5 (TP53 target 5)
- SPRR1B (small proline rich protein 1B)
- DKFZP434J0226
- POU3F4 (POU class 3 homeobox 4)
- RPL5 (ribosomal protein L5)
- LINC03122 (long independently transcribed non-coding RNA 3122)
- CRNN (cornulin)
- APOBEC3A (apolipoprotein B mRNA editing enzyme catalytic subunit 3A)
- IL1A (interleukin 1 alpha)
- KRT19P2 (keratin 19 pseudogene 2)
- ACP4 (acid phosphatase 4)
- AADAC (arylacetamide deacetylase)
- PTK6 (protein tyrosine kinase 6)
- GARIN4 (golgi associated RAB2 interactor family member 4)
- NECTIN1 (nectin cell adhesion molecule 1)
- TEX47 (testis expressed 47)
- TEF (TEF transcription factor, PAR bZIP family member)
- LOC284080
- SLC16A8 (solute carrier family 16 member 8)
- UNC13D (unc-13 homolog D)
- TRBV24-1 (T cell receptor beta variable 24-1)
- OR2F1 (olfactory receptor family 2 subfamily F member 1)
- RAX2 (retina and anterior neural fold homeobox 2)
- LOC100131496 (uncharacterized LOC100131496)
- LOC100507630
- KRT6A (keratin 6A)
- CNGA4 (cyclic nucleotide gated channel subunit alpha 4)
- LOC100507206
- LOC100505964
- TXNDC2 (thioredoxin domain containing 2)
- KLK11 (kallikrein related peptidase 11)
- ANKUB1 (ankyrin repeat and ubiquitin domain containing 1)
- SERPINB13 (serpin family B member 13)
- MYORG (myogenesis regulating glycosidase)
- CLCA4 (chloride channel accessory 4)
- TNS4 (tensin 4)
- COL28A1 (collagen type XXVIII alpha 1 chain)
- CA7 (carbonic anhydrase 7)
- ALOX12 (arachidonate 12-lipoxygenase, 12S type)
- A4GALT (alpha 1,4-galactosyltransferase (P1PK blood group))
- IL3 (interleukin 3)
- SPINK7 (serine peptidase inhibitor Kazal type 7)
- OR6B1 (olfactory receptor family 6 subfamily B member 1)
- PGLYRP4 (peptidoglycan recognition protein 4)
- RASSF10 (Ras association domain family member 10)
- STAB2 (stabilin 2)
- LOC285423
- TNXB (tenascin XB)
- SOX7 (SRY-box transcription factor 7)
- KLK13 (kallikrein related peptidase 13)
- PRSS54 (serine protease 54)
- MAGEB2 (MAGE family member B2)
- MAGEA4 (MAGE family member A4)
- LILRB5 (leukocyte immunoglobulin like receptor B5)
- LOC100505875
- CACNB1 (calcium voltage-gated channel auxiliary subunit beta 1)
- FLG (filaggrin)
- BCO2 (beta-carotene oxygenase 2)
- DHRS9 (dehydrogenase/reductase 9)
- TDRD5 (tudor domain containing 5)
- FATE1 (fetal and adult testis expressed 1)
- KLK10 (kallikrein related peptidase 10)
- FERD3L (Fer3 like bHLH transcription factor)
- PSCA (prostate stem cell antigen)
- SHISA7 (shisa family member 7)
- ARHGEF16 (Rho guanine nucleotide exchange factor 16)
- FGF19 (fibroblast growth factor 19)
- GPHA2 (glycoprotein hormone subunit alpha 2)
- SLC1A3 (solute carrier family 1 member 3)
- LY6D (lymphocyte antigen 6 family member D)
- SPRR1A (small proline rich protein 1A)
- CACNA1S (calcium voltage-gated channel subunit alpha1 S)
- GJB6 (gap junction protein beta 6)
- CALB1 (calbindin 1)
- CPLANE2 (ciliogenesis and planar polarity effector complex subunit 2)
- ALDH3A1 (aldehyde dehydrogenase 3 family member A1)
- GALNT9 (polypeptide N-acetylgalactosaminyltransferase 9)
- FZD10 (frizzled class receptor 10)
- C3orf49 (chromosome 3 open reading frame 49)
- MAGI1-IT1 (MAGI1 intronic transcript 1)
- MMP28 (matrix metallopeptidase 28)
- LOC100505659
- LOC100507146
- SLC22A6 (solute carrier family 22 member 6)
- LORICRIN (loricrin cornified envelope precursor protein)
- SERPINB3 (serpin family B member 3)
- FUT5 (fucosyltransferase 5)
- SCEL (sciellin)
- LIPF (lipase F, gastric type)
- CATSPERZ (catsper channel auxiliary subunit zeta)
- LOC100505839
- MAS1L (MAS1 proto-oncogene like, G protein-coupled receptor)
- CLPS (colipase)
- LOC100506553
- SPRR2A (small proline rich protein 2A)
- TSPEAR-AS1 (TSPEAR antisense RNA 1)
- LOC100506983
- RAPGEFL1 (Rap guanine nucleotide exchange factor like 1)
- IL20 (interleukin 20)
- BARX2 (BARX homeobox 2)
- GPR153 (G protein-coupled receptor 153)
- GPR37L1 (G protein-coupled receptor 37 like 1)
- SNORD8 (small nucleolar RNA, C/D box 8)
- DNAI1 (dynein axonemal intermediate chain 1)
- PHF2P1 (PHD finger protein 2 pseudogene 1)
- SSPOP (SCO-spondin, pseudogene)
- SLC16A11 (solute carrier family 16 member 11)
- ACOT11 (acyl-CoA thioesterase 11)
- LOC100507479
- COX6B2 (cytochrome c oxidase subunit 6B2)
- KSR1 (kinase suppressor of ras 1)
- PM20D1 (peptidase M20 domain containing 1)
- KRT13 (keratin 13)
- DSPP (dentin sialophosphoprotein)
- ABHD12B (abhydrolase domain containing 12B)
- IGFL1 (IGF like family member 1)
- BANF2 (BANF family member 2)
- DEFB118 (defensin beta 118)
- INS (insulin)
- XAGE3 (X antigen family member 3)
- LOC100652965
- SLC37A2 (solute carrier family 37 member 2)
- LOC100506606
- SLC6A14 (solute carrier family 6 member 14)
- LOC145694
- IL20RB (interleukin 20 receptor subunit beta)
- TAC4 (tachykinin precursor 4)
